GO term: acetate metabolic process
Species: Macaca mulatta
Database: Gene Ontology annotations
Description: The chemical reactions and pathways involving acetate, the anion of acetic acid.
Identifier: GO:0006083
Synonyms: acetate metabolism
Parent terms: is a monocarboxylic acid metabolic process
Aspect: biological process
Evidence codes: IEA electronic annotation

Genes annotated directly (1):
- ASPA (aspartoacylase): involved in, IEA
